Organism: Homo sapiens
Source: miEAA, NPInter mature

microRNAs (77):
- hsa-miR-641
- hsa-miR-636
- hsa-miR-148b-3p
- hsa-miR-4282
- hsa-miR-30d-3p
- hsa-miR-373-3p
- hsa-miR-3154
- hsa-miR-1305
- hsa-miR-557
- hsa-miR-132-3p
- hsa-miR-507
- hsa-miR-30c-1-3p
- hsa-miR-520b-3p
- hsa-miR-452-3p
- hsa-miR-630
- hsa-miR-532-3p
- hsa-miR-548d-3p
- hsa-miR-340-3p
- hsa-miR-1193
- hsa-miR-3065-3p
- hsa-miR-1206
- hsa-miR-331-3p
- hsa-miR-125b-2-3p
- hsa-miR-581
- hsa-miR-520d-3p
- hsa-miR-592
- hsa-miR-302d-3p
- hsa-miR-367-3p
- hsa-miR-124-3p
- hsa-miR-30b-3p
- hsa-miR-744-3p
- hsa-miR-7-1-3p
- hsa-miR-129-2-3p
- hsa-miR-7-2-3p
- hsa-miR-4307
- hsa-miR-136-3p
- hsa-miR-1290
- hsa-miR-643
- hsa-miR-1246
- hsa-miR-802
- hsa-miR-1253
- hsa-miR-3167
- hsa-miR-1185-5p
- hsa-miR-495-3p
- hsa-miR-876-3p
- hsa-miR-30a-3p
- hsa-miR-148a-3p
- hsa-miR-520c-3p
- hsa-miR-200a-3p
- hsa-miR-372-3p
- hsa-miR-3146
- hsa-miR-548x-3p
- hsa-miR-138-2-3p
- hsa-miR-568
- hsa-miR-1180-3p
- hsa-miR-520f-3p
- hsa-miR-590-3p
- hsa-miR-548u
- hsa-miR-30e-3p
- hsa-miR-302a-3p
- hsa-miR-3179
- hsa-miR-3177-3p
- hsa-miR-942-5p
- hsa-miR-513a-3p
- hsa-miR-205-3p
- hsa-miR-520e-3p
- hsa-miR-302e
- hsa-miR-579-3p
- hsa-miR-302b-3p
- hsa-miR-3152-3p
- hsa-miR-586
- hsa-miR-1224-3p
- hsa-miR-382-3p
- hsa-miR-126-3p
- hsa-miR-302c-3p
- hsa-miR-520a-3p
- hsa-miR-141-3p

microRNA set: PCDH9
